Gene list: regulation of germ cell proliferation (GO:1905936)
Species: Caenorhabditis elegans
Database: WormEnrichr library Coexpression Predicted GO Biological Process 2018
Set type: genes predicted for the term from their co-expression with genes already linked to it

Genes (200):
elli-1, dagl-2, rrf-3, hrpk-1, tsn-1, efa-6, zwl-1, glh-1, K12D12.5, skn-1, gfat-2, ntl-2.2, fkb-6, par-4, R06F6.8, him-1, ect-2, prg-1, wrn-1, puf-5, rpn-1, gla-3, pold-1, vbh-1, cul-3,
nop-1, exo-1, max-2, klp-19, cpar-1, ima-1, mre-11, sdha-2, slfl-5, gpa-16, msh-6, farl-11, tbcd-1, mes-6, rpn-2, wee-1.3, sec-31, gex-3, kca-1, him-6, let-711, tbc-2, ima-2, F26F2.7, acl-8,
glp-1, hsp-1, cdc-48.1, wago-4, pitr-1, ppw-1, vacl-14, T04A8.7, C01F1.6, cpg-1, vps-35, mrp-4, mex-1, lin-41, dhhc-7, gfat-1, sqv-1, orc-1, mut-14, Y57A10A.31, smc-4, F22G12.4, cra-1, cyp-31A3, F25G6.9,
uba-1, mel-28, ani-2, wip-1, polq-1, sac-2, rtel-1, cept-2, ntl-3, cye-1, mlst-8, T09F3.2, tars-1, cars-1, T12C9.7, natc-1, sart-3, taf-6.2, glh-2, vps-51, kin-4, imb-3, vps-54, catp-6, skih-2,
sep-1, rnp-8, M04F3.5, mars-1, nos-3, dna-2, csr-1, npp-14, npp-9, gld-2, inx-14, acly-2, immt-2, fbf-2, dro-1, lin-45, nkcc-1, htp-3, fan-1, lin-36, clk-2, msh-5, nos-1, sec-16A.1, cpb-1,
ife-3, pifk-1A, pms-2, plk-2, cpb-3, uba-2, chc-1, top-3B, letm-1, zyg-9, ints-2, golg-2, mut-7, luc-7L3, puf-3, mrp-7, cdc-48.2, egg-4, ears-1, qns-1, nprt-1, sqv-2, cpg-2, F44E7.4, fbf-1,
clh-5, marc-6, tat-3, cyp-31A2, par-3, hcp-1, cogc-2, vha-7, rga-4, wve-1, hpo-9, kars-1, egl-45, nhl-2, ufd-3, xpf-1, rme-2, rga-3, hsp-90, gld-4, drp-1, dab-1, ani-3, daz-1, dog-1,
npp-7, eif-2A, mex-5, cgh-1, nmy-2, puf-8, hrde-1, rde-12, sqv-5, ocrl-1, samp-1, xpo-3, ced-3, pup-2, pgap-1, psme-4, zyg-8, sel-5, met-2, tsg-101, rsa-2, pygl-1, gck-1, cyld-1, fln-1
